# CREB1 (cAMP responsive element binding protein 1)

Organism: Homo sapiens
Source: ChEA3, GTEx co-expression library
Content: the 300 genes whose expression follows the factor's most closely across GTEx samples

Co-expressed genes (300):
CEP135 SP3 CTDSPL2 ACAP2 MIER1 MOB1A MRPS26 PTGES2 NPAT WASHC4 MIS18BP1 RBM27 CDK12 ATXN3 CBL NIPBL KDM5A TASOR IQGAP1 BOD1L1 ELF1 LYST SCAF11 CEP120 AQR
IFI16 ZNF136 ZNF624 SLC71A1 RAP1B RAB8B SMCHD1 TNFAIP8 SLC33A2 ARID4B SPOPL GMCL1 PRDX2 TENT2 POC5 RO60 POLK MRPL27 BNIP2 SP100 BRWD3 BAZ1A MSL2 PPM1D NDUFC2
NDUFS3 CRLF3 FAM91A1 PPP2R1A R3HCC1L ATF7IP SUZ12 ARPC5 GABPA URGCP FN3K ZMYM5 PTEN FAM76B PRPF40A SWAP70 TOPBP1 SHOC2 UBXN7 RASA2 TMEM205 WDFY1 STUB1 ARL6IP6 TAF2
USP1 PHC3 RNF111 ERI1 LATS1 MED9 ZNF217 STAG2 MRPL57 RBPJ METTL4 C6orf136 SUPT20H LIN7B DCLRE1C ZNF654 HPS3 POLD3 ATP5F1D NRM MCM9 ZNF701 UHRF2 TRIM38 SNRNP25
SLFN12 ZNF845 CFAP97 MAML2 BICRAL TRIM22 GDAP2 NDUFB8 VPS13B ACTR3 COA3 NUP153 STK4 SP1 MRE11 PICALM AKAP10 REST ZNF148 PIK3CA VIRMA ZNF800 DR1 PAN3 MLF2
MAP3K2 PHIP CASP2 NGRN ZNF264 CWC22 WIPF1 NUMB MARCHF7 NUP160 CREBRF VPS4A HERPUD2 CLPTM1 TMEM129 NEMP2 RBM7 TMF1 ATP5MJ NDUFA5 ANKRD13A C3orf38 PRRC2C NAXE MBD2
MAPRE3 MMS22L NDUFB11 LAGE3 SMDT1 SNAP23 CEPT1 NDUFS8 ZBTB37 KMT2E RSBN1L ERAL1 TUSC2 FIRRM ATPAF1 GADD45GIP1 MCUB ROCK1 DLEU2 COX4I1 ZKSCAN4 ZCCHC7 NUP107 SGTA SCAF8
SNTB2 DVL1 RASA1 ZNF267 SRBD1 CEP152 HSPBP1 PPP4R3A MCMBP FDX2 PTBP3 SOD1 HMGB2 RNF2 NSUN3 ADAT1 ZNF611 CD58 ENTPD1 TTC19 NDUFA3 STAG1 ATP11C MRPL38 PTS
DIS3 MRPL41 ZNF771 TRUB2 ZNF699 METTL14 ARID4A MSN ARHGAP17 PPP1R3F MR1 DCP2 TPR ZNF766 KLF7 POT1 DCTN3 ACYP2 NCOA3 COX5B ZDHHC20 NDUFS5 AFG2A BTN2A1 CDC73
LRRK1 NDUFB2 JRKL NFKB1 PIAS1 STAM2 PABPC1 NEMP1 PTPN12 CGGBP1 USP8 AHCTF1 KAT6A APOO CDC42 UQCR10 ANKRD50 PARK7 NDUFB9 MOCS2 ZNF358 CXorf38 CGAS ETS1 NECAP2
ARID2 C4orf46 NABP2 PBRM1 IFT52 CNTRL RAD18 ATP11B ATAD2B ZNF20 ZNF597 CCNT1 DOCK11 CAPZA1 UROS GABPB1 SCLT1 NDUFA7 SETDB1 CDIP1 CCDC106 AMIGO1 NOTCH2 TET2 ERICH1
NR3C1 ZNF292 TMA16 STK25 MYORG ELF4 FAM111A-DT COX8A RP2 PDCL PIGB RHOA UIMC1 EEF1A2 SNX2 CMTM3 MLST8 TOPORS ZNFX1 USP15 ARID3A UQCRQ FBXL15 PSMB5 RILPL2
